# ulnar-mammary syndrome

Organism: Rattus norvegicus
Source: Rat Genome Database disease ontology annotations
Evidence codes: ISO sequence orthology; ISS sequence or structural similarity

A syndrome that is characterized by posterior limb deficiencies or duplications, apocrine/mammary gland hypoplasia and, or dysfunction, abnormal dentition, delayed puberty in males, and genital anomalies and that has material basis in heterozygous mutation in the TBX3 gene.

Genes annotated directly (1):
- Tbx3 (T-box transcription factor 3): ISO from OMIM; ISO from ClinVar PMID:11689487; ISO from CTD PMID:9207801; 1 more

Identifier: DOID:0060614
Synonyms: Pallister ulnar-mammary syndrome; Schinzel syndrome; ulnar-mammary syndrome of Pallister; UMS
Parent terms: is a autosomal dominant disease; is a syndrome; is a breast disease; is a Multiple Abnormalities
